GO0003993 acid phosphatase activity
Homo sapiens, miEAA, miRWalk GO mature

microRNAs (17):
hsa-let-7a-5p, hsa-let-7b-5p, hsa-miR-1-3p, hsa-miR-124-3p, hsa-miR-130b-3p, hsa-miR-151a-3p, hsa-miR-16-5p, hsa-miR-193b-3p, hsa-miR-19b-3p, hsa-miR-25-3p, hsa-miR-30a-5p, hsa-miR-335-5p, hsa-miR-340-5p, hsa-miR-374b-5p, hsa-miR-454-5p, hsa-miR-484, hsa-miR-93-5p
